GO term: alcohol oxidase activity
Species: Escherichia coli K-12
Database: Gene Ontology annotations
Description: Catalysis of the reaction: a primary alcohol + O2 = an aldehyde + H2O2.
Identifier: GO:0047639
Parent terms: is a oxidoreductase activity, acting on the CH-OH group of donors, oxygen as acceptor
Aspect: molecular function
Evidence codes: IDA direct assay

Shown not to apply (1):
- adhP (ethanol dehydrogenase/alcohol dehydrogenase): enables, IDA PMID:10406936
